# fin

Organism: Danio rerio
Source: ZFIN single-gene phenotypes, by affected structure or process
Aspect: zebrafish anatomy
Further genes annotated only to more specific terms: 588

Surface structure involved in locomotion.

Genes whose perturbation gives this phenotype (170):
- acvr1l: (decreased size) acvr1l<gl2/gl2> ZDB-PUB-060503-2; (decreased size) acvr1l<tm110b/tm110b> (TU) ZDB-PUB-060503-2
- ahr2: (malformed) ahr2<hu3335/hu3335> ZDB-PUB-120117-13
- atp6v0ca: (malformed) atp6v0ca<hi1207Tg> ZDB-PUB-060503-2
- auts2a: (decreased size) WT + MO1-auts2a ZDB-PUB-130201-20; (decreased size) WT + MO2-auts2a ZDB-PUB-130201-20
- b3galt6: (distal margin structurally discontinuous) b3galt6<cmg20/cmg20> ZDB-PUB-201229-37; (decreased size) b3galt6<cmg20/cmg20> ZDB-PUB-201229-37
- bcar1: (absent) bcar1<u7000/u7000> ZDB-PUB-201002-160
- bcl11aa: (decreased size) AB + MO2-bcl11aa + MO4-tp53 ZDB-PUB-161007-22
- bcl11ab: (decreased size) AB + MO1-bcl11ab + MO4-tp53 ZDB-PUB-161007-22
- bmp1a (bone morphogenetic protein 1a): (undulate) bmp1a<tm317a/tm317a> ZDB-PUB-970210-21; (deformed) bmp1a<tm317a/tm317a> ZDB-PUB-120410-3; (has fewer parts of type lepidotrichium) bmp1a<tm317a/tm317a> ZDB-PUB-120410-3; 23 more
- bsg: (decreased size) AB + MO1-bsg ZDB-PUB-160614-3; (decreased size) AB + MO2-bsg ZDB-PUB-160614-3
- capzb: (rough) capzb<hi1858bTg/hi1858bTg> ZDB-PUB-040708-1
- chrd: (decreased size) chrd<b215> ZDB-PUB-060503-2
- col1a1a: (undulate) col1a1a<tt281/tt281> ZDB-PUB-970210-21; (malformed) col1a1a<tt281> ZDB-PUB-060503-2; (deformed) col1a1a<tt281/tt281> ZDB-PUB-120410-3; 1 more
- csf1ra: (color pattern) csf1ra<nku3/nku3> (TU) ZDB-PUB-210317-17
- ddf: (necrotic) ddf<tc289> ZDB-PUB-060503-2; (necrotic) ddf<ta50> ZDB-PUB-060503-2; (necrotic) ddf<tj6> ZDB-PUB-060503-2; 5 more
- dul: (necrotic) dul<th34/th34> ZDB-PUB-970210-29; (necrotic) dul<th34> ZDB-PUB-060503-2
- eda (ectodysplasin A): (aplastic) eda<dt1261/dt1261> (TL) ZDB-PUB-081008-12
- edar: (absent) edar<te370f/te370f> ZDB-PUB-970210-21; (aplastic) edar<dt1248/dt1248> (TL) ZDB-PUB-081008-12; (quality) edar<te370f> ZDB-PUB-060503-2; 2 more
- exosc5: (morphology) EKW + CRISPR1-exosc5 ZDB-PUB-200805-1
- ext2: (decreased size) ext2<tw25e/tw25e> ZDB-PUB-060503-2; (decreased size) ext2<to79c/to79c> ZDB-PUB-060503-2; (decreased size) ext2<to273b/to273b> ZDB-PUB-060503-2; 1 more
- extl3: (decreased size) extl3<tm70g/tm70g> ZDB-PUB-060503-2; (decreased size) extl3<tp67z/tp67z> ZDB-PUB-060503-2; (decreased size) extl3<tw24/tw24> ZDB-PUB-060503-2; 5 more
- fgf10a: (decreased size) fgf10a<t24030/t24030> ZDB-PUB-060503-2; (decreased size) fgf10a<tbvbo/tbvbo> ZDB-PUB-060503-2
- fgf20a: (quality) fgf20a<zp3/zp3> ZDB-PUB-060503-2
- fgf23: (broken) fgf23<zf3215/zf3215> (TU) ZDB-PUB-190912-13; (broken) fgf23<zf3214/zf3214> (AB) ZDB-PUB-190912-13
- fgf24: (quality) fgf24<tm127c/tm127c> ZDB-PUB-060503-2; (quality) fgf24<t22030/t22030> ZDB-PUB-060503-2
- fras1: (degenerate) fras1<te262d/te262d> ZDB-PUB-970210-21; (malformed) fras1<mn0156Gt/mn0156Gt> ZDB-PUB-110523-11; (malformed) fras1<te262d> ZDB-PUB-060503-2; 7 more
- frem1a: (necrotic) frem1a<tp66> ZDB-PUB-060503-2; (necrotic) frem1a<tq266c> ZDB-PUB-060503-2; (necrotic) frem1a<tr240> ZDB-PUB-060503-2; 20 more
- frem2a (FRAS1 related extracellular matrix 2a): (malformed) frem2a<ta90> ZDB-PUB-060503-2; (degenerate) frem2a<ta90/ta90> ZDB-PUB-970210-21; (degenerate) frem2a<ta90> ZDB-PUB-970210-21
- gars1: (quality) gars1<s266> ZDB-PUB-060503-2
- gata5 (GATA binding protein 5): (malformed) WIK + CRISPR4-gata5 ZDB-PUB-220514-8; (malformed) WIK + CRISPR4-gata5 + CRISPR5-gata5 + CRISPR6-gata5 ZDB-PUB-220514-8
- gja1b: (decreased size) gja1b<j7e1/j7e1> ZDB-PUB-060503-2; (decreased size) gja1b<j7e3/j7e3> ZDB-PUB-060503-2; (decreased size) gja1b<j7e2/j7e2> ZDB-PUB-060503-2
- hand2: (quality) hand2<s40> ZDB-PUB-060503-2
- hlk: (neoplastic) hlk<dz102/+>; cz2Tg/cz2Tg (WIK) ZDB-PUB-090616-53
- hmcn1: (degenerate) hmcn1<tj258a/tj258a> ZDB-PUB-970210-21; (degenerate) hmcn1<tr3/tr3> ZDB-PUB-970210-21; (degenerate) hmcn1<tn210/tn210> ZDB-PUB-970210-21; 66 more
- hspb7: (malformed) WIK + CRISPR2-hspb7 ZDB-PUB-220514-8; (malformed) WIK + CRISPR1-hspb7 + CRISPR2-hspb7 + CRISPR3-hspb7 ZDB-PUB-220514-8
- ids: (decreased amount) ids<ia200/ia200> ZDB-PUB-190223-15; (increased amount) ids<ia200/ia200> ZDB-PUB-190223-15
- insra: (scale decreased size) insra<psi101/psi101> ZDB-PUB-180322-13
- itga3b: (degenerate) itga3b<tz296/tz296> ZDB-PUB-970210-21; (degenerate) itga3b<tj2b/tj2b> ZDB-PUB-970210-21; (necrotic) itga3b<tj2b> ZDB-PUB-060503-2; 1 more
- jam3b: (decreased length) jam3b<utr8e1/utr8e1> (AB) ZDB-PUB-210504-1; (decreased length) jam3b<vp8re2/vp8re2> (WIK) ZDB-PUB-210504-1
- kcnj13: (increased length) kcnj13<dhi2059Tg/+> ZDB-PUB-200618-4; (increased length) kcnj13<dhi2059Tg/dhi2059Tg> ZDB-PUB-200618-4; (increased length) kcnj13<wpr24e1/+>; kcnj13<dhi2059Tg/+> ZDB-PUB-200618-4; 1 more
- kcnk5b: (increased size) kcnk5b<dt30mh/+> ZDB-PUB-140321-22; (increased length) kcnk5b<ty86d/+> ZDB-PUB-970108-4; (quality) kcnk5b<ty86d/ty86d> ZDB-PUB-060503-2; 3 more
- kif7: (decreased amount) kif7<co63/co63> (AB) ZDB-PUB-210101-23
- kl: (broken) kl<zf3212/zf3212> (TU) ZDB-PUB-190912-13; (broken) kl<zf3213/zf3213> (AB) ZDB-PUB-190912-13
- lama5: (degenerate) lama5<tk219a/tk219a> ZDB-PUB-970210-21; (necrotic) lama5<tk219a> ZDB-PUB-060503-2; (necrotic) lama5<tr206b> ZDB-PUB-060503-2; 4 more
- lef1: (decreased size) lef1<zd11/zd11> (AB) ZDB-PUB-120928-3
- llgl1: (basement membrane disorganized) llgl1<mw83/mw83> ZDB-PUB-200828-4; (desmosome decreased amount) llgl1<mw83/mw83> ZDB-PUB-200828-4
- lmo2: (malformed) WIK + CRISPR3-lmo2 ZDB-PUB-220514-8; (malformed) WIK + CRISPR2-lmo2 + CRISPR3-lmo2 + CRISPR4-lmo2 ZDB-PUB-220514-8
- lnd: (malformed) lnd<tf21a> ZDB-PUB-060503-2
- lof: (decreased length) lof<dt2/+> ZDB-PUB-970210-21; (increased amount) lof<dt2/+> ZDB-PUB-210918-31; (increased length) lof<t2/+> ZDB-PUB-970108-4; 2 more
- mak: (hypoplastic) mak<s351/s351> ZDB-PUB-240530-15
- med14: (quality) med14<s201> ZDB-PUB-060503-2
- myh6: (quality) myh6<s459> ZDB-PUB-060503-2
- myo5b: (decreased size) myo5b<tk38> ZDB-PUB-060503-2; (decreased size) myo5b<tt221/tt221> ZDB-PUB-970210-21; (decreased size) myo5b<tk38/tk38> ZDB-PUB-970210-21; 3 more
- nbl1: (necrotic) dan<m325> (AB) ZDB-PUB-060503-2
- perp: (epithelial cell disorganized) WT + MO1-perp ZDB-PUB-041108-3
- pes1: (decreased size) pes<hi2Tg> (AB) ZDB-PUB-060503-2
- pmm2 (phosphomannomutase 2): (decreased amount) pmm2<sa10150/sa10150> ZDB-PUB-211117-6
- pparg: (decreased amount) pparg<wi701/wi701> ZDB-PUB-160823-1
- prdm1a: (edge shape) prdm1a<tp39/tp39> ZDB-PUB-970210-13; (degenerate) prdm1a<tp39/tp39> ZDB-PUB-970210-21; (malformed) prdm1a<tp39/tp39> ZDB-PUB-060503-2
- rac2: (broken) rac2<uwm32/uwm32> ZDB-PUB-161113-3
- rel: (decreased size) AB + MO3-rel + MO4-tp53 ZDB-PUB-161007-22
- rpl11: (deformed) AB + MO1-rpl11 ZDB-PUB-061229-22
- rpl28: (deformed) AB + MO1-rpl28 ZDB-PUB-061229-22
- rpl35: (aplastic) AB + MO1-rpl35 ZDB-PUB-061229-22
- rpl35a: (deformed) AB + MO1-rpl35a ZDB-PUB-061229-22
- rpl36a: (deformed) AB + MO1-rpl36a ZDB-PUB-061229-22
- rpl38: (deformed) AB + MO1-rpl38 ZDB-PUB-061229-22
- rpl6: (aplastic) AB + MO1-rpl6 ZDB-PUB-061229-22
- rplp0: (aplastic) AB + MO1-rplp0 ZDB-PUB-061229-22
- rplp2b: (aplastic) AB + MO1-rplp2b ZDB-PUB-061229-22
- rps15a: (aplastic) AB + MO1-rps15a ZDB-PUB-061229-22
- rps19: (aplastic) AB + MO1-rps19 ZDB-PUB-061229-22
- rps29: (aplastic) AB + MO1-rps29 ZDB-PUB-061229-22
- rps3: (decreased thickness) AB + MO1-rps3 ZDB-PUB-061229-22; (aplastic) AB + MO1-rps3 ZDB-PUB-061229-22
- rps3a: (aplastic) AB + MO1-rps3a ZDB-PUB-061229-22
- rps4x: (aplastic) AB + MO1-rps4x ZDB-PUB-061229-22
- rps8a: (aplastic) AB + MO1-rps8a ZDB-PUB-061229-22
- rpz: (quality) rpz<c14> ZDB-PUB-060503-2
- sec13 (SEC13 homolog, nuclear pore and COPII coat complex component): (kinked) WT + MO2-sec13 ZDB-PUB-130408-14; (kinked) WT + MO2-sec13 + MO4-tp53 ZDB-PUB-130408-14
- shha: (decreased size) shha<tq252/tq252> ZDB-PUB-060503-2; (decreased size) shha<tbx392/tbx392> ZDB-PUB-060503-2; (decreased size) shha<tbq70> ZDB-PUB-060503-2
- shox: (increased amount) f1Tg + MO2-shox + MO3-shox ZDB-PUB-210616-11; (decreased amount) f1Tg + MO2-shox + MO3-shox ZDB-PUB-210616-11
- slc12a7a: (increased length) slc12a7a<zf3271/+> ZDB-PUB-190902-23; (increased length) slc12a7a<dmh39/dmh39> ZDB-PUB-190902-23; (morphology) slc12a7a<dmh39/dmh39> ZDB-PUB-190902-23; 1 more
- slc39a11: (morphology) slc39a11<zju41/zju41> ZDB-PUB-240808-10
- slc6a9: (necrotic) slc6a9<te301/te301> ZDB-PUB-060503-2; (necrotic) slc6a9<te301/te301> ZDB-PUB-970210-34
- smad5 (SMAD family member 5): (decreased size) smad5<ta206/ta206> ZDB-PUB-060503-2; (decreased size) smad5<tx223/tx223> ZDB-PUB-060503-2; (decreased size) smad5<tc227a/tc227a> (TU) ZDB-PUB-060503-2
- smarca4a: (morphology) smarca4a<a8/a8> (AB) ZDB-PUB-030527-14; (morphology) WT + MO1-smarca4a ZDB-PUB-030527-14; (morphology) WT + MO2-smarca4a ZDB-PUB-030527-14
- spint1a: (decreased size) spint1a<hi2217Tg/hi2217Tg> ZDB-PUB-040708-1; (rough) spint1a<hi2217Tg/hi2217Tg> ZDB-PUB-040708-1
- srk: (neoplastic) srk<dz101/+>; cz2Tg/cz2Tg (WIK) ZDB-PUB-090616-53
- sto: (necrotic) sto<td11> ZDB-PUB-060503-2
- szl: (mislocalised) szl<tm305/tm305> ZDB-PUB-060503-2; (mislocalised) szl<tz209/tz209> ZDB-PUB-060503-2
- tbx16: (decreased size) tbx16<b104/b104> (AB) ZDB-PUB-060503-2
- tbx5a: (agenesis) s849Tg; uto1Tg + MO1-tbx5a ZDB-PUB-121214-11
- tbxta: (decreased size) tbxta<tb244e/tb244e> ZDB-PUB-060503-2; (decreased size) tbxta<tb244e/tb244e> ZDB-PUB-970210-13
- tll1: (decreased size) tll1<tb241c/tb241c> (TU) ZDB-PUB-060503-2; (decreased size) tll1<tt203a/tt203a> (TU) ZDB-PUB-060503-2; (decreased size) tll1<tm124/tm124> (TU) ZDB-PUB-060503-2; 4 more
- tp53: (malformed) tp53<hu888/hu888> ZDB-PUB-140904-8
- trappc11: (decreased size) trappc11<hi1532bTg> ZDB-PUB-060503-2
- trim33: (degenerate) trim33<tb222b/tb222b> ZDB-PUB-970210-21; (degenerate) trim33<ty57/ty57> ZDB-PUB-970210-21; (degenerate) trim33<tu244b/tu244b> ZDB-PUB-970210-21; 13 more
- tut: (decreased size) tut<tg30> ZDB-PUB-060503-2; (hypoplastic) tut<tg30/tg30> ZDB-PUB-970210-21
- unm_b1039: (decreased length) unm_b1039<b1039/b1039> ZDB-PUB-061227-7
- unm_dtbe6: (malformed) unm_dtbe6<dtbe6> (TU) ZDB-PUB-060503-2
- unm_dtfa17: (quality) unm_dtfa17<dtfa17> (TU) ZDB-PUB-060503-2; (decreased size) unm_dtfa17<dtfa17> (TU) ZDB-PUB-060503-2
- unm_dtfa9: (necrotic) unm_dtfa9<dtfa9> (TU) ZDB-PUB-060503-2
- unm_dtfs4: (necrotic) unm_dtfs4<dtfs4> (TU) ZDB-PUB-060503-2
- unm_m176: (necrotic) unm_m176<m176> (AB) ZDB-PUB-060503-2
- unm_m191: (decreased size) unm_m191<m191> (AB) ZDB-PUB-060503-2
- unm_m196: (necrotic) unm_m196<m196> (AB) ZDB-PUB-060503-2
- unm_m197: (necrotic) unm_m197<m197> (AB) ZDB-PUB-060503-2
- unm_m258: (malformed) unm_m258<m258> (AB) ZDB-PUB-060503-2; (necrotic) unm_m258<m258> (AB) ZDB-PUB-060503-2
- unm_m272: (decreased size) unm_m272<m272> (AB) ZDB-PUB-060503-2
- unm_m326: (necrotic) unm_m326<m326> (AB) ZDB-PUB-060503-2
- unm_m360: (necrotic) unm_m360<m360> (AB) ZDB-PUB-060503-2
- unm_m361: (necrotic) unm_m361<m361> (AB) ZDB-PUB-060503-2
- unm_m375: (necrotic) unm_m375<m375> (AB) ZDB-PUB-060503-2
- unm_m382: (necrotic) unm_m382<m382> (AB) ZDB-PUB-060503-2
- unm_m399: (necrotic) unm_m399<m399> (AB) ZDB-PUB-060503-2
- unm_m437: (necrotic) unm_m437<m437> (AB) ZDB-PUB-060503-2; (malformed) unm_m437<m437> (AB) ZDB-PUB-060503-2
- unm_m572: (decreased size) unm_m572<m572> (AB) ZDB-PUB-060503-2
- unm_m658: (decreased size) unm_m658<m658> (AB) ZDB-PUB-060503-2
- unm_m668: (decreased size) unm_m668<m668> (AB) ZDB-PUB-060503-2
- unm_m719: (decreased size) unm_m719<m719> (AB) ZDB-PUB-060503-2
- unm_m738: (malformed) unm_m738<m738> (AB) ZDB-PUB-060503-2
- unm_m756: (decreased size) unm_m756<m756> (AB) ZDB-PUB-060503-2
- unm_m77: (necrotic) unm_m77<m77> (AB) ZDB-PUB-060503-2
- unm_t30437: (shape) unm_t30437<t30437> (TU) ZDB-PUB-060606-1
- unm_t30438: (degenerate) unm_t30438<t30438> (TU) ZDB-PUB-060606-1
- unm_t30453: (shape) unm_t30453<t30453> (TU) ZDB-PUB-060606-1
- unm_t30530: (shape) unm_t30530<t30530> (TU) ZDB-PUB-060606-1
- unm_t30533: (decreased size) unm_t30533<t30533> (TU) ZDB-PUB-060606-1
- unm_t30534: (decreased size) unm_t30534<t30534> (TU) ZDB-PUB-060606-1
- unm_t30600: (decreased size) unm_t30600<t30600> (TU) ZDB-PUB-060606-1
- unm_t30608: (decreased size) unm_t30608<t30608> (TU) ZDB-PUB-060606-1
- unm_t30618: (shape) unm_t30618<t30618> (TU) ZDB-PUB-060606-1
- unm_t30621: (shape) unm_t30621<t30621> (TU) ZDB-PUB-060606-1
- unm_t30627: (increased size) unm_t30627<t30627> (TU) ZDB-PUB-060606-1
- unm_t30728: (shape) unm_t30728<t30728> (TU) ZDB-PUB-060606-1
- unm_t30742: (decreased size) unm_t30742<t30742> (TU) ZDB-PUB-060606-1
- unm_t30743: (degenerate) unm_t30743<t30743> (TU) ZDB-PUB-060606-1
- unm_t30744: (hypotrophic) unm_t30744<t30744> (TU) ZDB-PUB-060606-1
- unm_t30746: (degenerate) unm_t30746<t30746> (TU) ZDB-PUB-060606-1
- unm_t30750: (decreased size) unm_t30750<t30750> (TU) ZDB-PUB-060606-1
- unm_t30772: (shape) unm_t30772<t30772> (TU) ZDB-PUB-060606-1
- unm_t30828: (decreased size) unm_t30828<t30828> (TU) ZDB-PUB-060606-1
- unm_t30865: (increased size) unm_t30865<t30865> (TU) ZDB-PUB-060606-1
- unm_t30866: (decreased size) unm_t30866<t30866> (TU) ZDB-PUB-060606-1
- unm_t30892: (degenerate) unm_t30892<t30892> (TU) ZDB-PUB-060606-1
- unm_t30893: (degenerate) unm_t30893<t30893> (TU) ZDB-PUB-060606-1
- unm_t30996: (cell increased amount) unm_t30996<t30996> (TU) ZDB-PUB-060606-1
- unm_t31001: (structure) unm_t31001<t31001> (TU) ZDB-PUB-060606-1
- unm_t31006: (structure) unm_t31006<t31006> (TU) ZDB-PUB-060606-1
- unm_t31076: (cell increased amount) unm_t31076<t31076> (TU) ZDB-PUB-060606-1
- unm_t31080: (structure) unm_t31080<t31080> (TU) ZDB-PUB-060606-1
- unm_t31160: (decreased size) unm_t31160<t31160> (TU) ZDB-PUB-060606-1
- unm_t31167: (shape) unm_t31167<t31167> (TU) ZDB-PUB-060606-1
- unm_t31185: (decreased size) unm_t31185<t31185> (TU) ZDB-PUB-060606-1
- unm_t31438: (decreased size) unm_t31438<t31438> (TU) ZDB-PUB-060606-1
- unm_tc227c: (decreased size) unm_tc227c<tc227c> ZDB-PUB-060503-2
- unm_tc327d: (decreased size) unm_tc327d<tc327d> ZDB-PUB-060503-2
- unm_te309: (decreased size) unm_te309<te309> ZDB-PUB-060503-2
- unm_tf18c: (decreased size) unm_tf18c<tf18c> ZDB-PUB-060503-2
- unm_th209g: (decreased size) unm_th209g<th209g> ZDB-PUB-060503-2
- unm_th240c: (decreased size) unm_th240c<th240c> ZDB-PUB-060503-2
- unm_ti216c: (decreased size) unm_ti216c<ti216c> ZDB-PUB-060503-2
- unm_ti216d: (decreased size) unm_ti216d<ti216d> ZDB-PUB-060503-2
- unm_tm143c: (necrotic) unm_tm143c<tm143c> ZDB-PUB-060503-2
- unm_tq289b: (decreased size) unm_tq289b<tq289b> ZDB-PUB-060503-2
- unm_ts294b: (decreased size) unm_ts294b<ts294b> ZDB-PUB-060503-2
- unm_ty40: (decreased size) unm_ty40<ty40> ZDB-PUB-060503-2
- vav2: (decreased length) vav2<ty127/+> ZDB-PUB-970108-4; (decreased size) vav2<ty127/+> ZDB-PUB-970210-21; (quality) vav2<ty127> ZDB-PUB-060503-2
- xpo1a (exportin 1 (CRM1 homolog, yeast) a): (decreased size) AB + MO1-xpo1a + MO4-tp53 ZDB-PUB-161007-22
- zbtb24: (DNA-methyltransferase activity decreased occurrence) zbtb24<mk22/mk22> ZDB-PUB-181130-8

Identifier: ZFA:0000108
Synonyms: fins
Parent terms: is a surface structure
Child terms with annotated genes: regenerating fin (71); fin vasculature (7); paired fin (261); median fin (384)
